# maintenance of Golgi location

Organism: Rattus norvegicus
Source: Gene Ontology annotations
Aspect: biological process
Evidence codes: IBA biological aspect of ancestor; IEA electronic annotation; ISO sequence orthology; ISS sequence or structural similarity

Any process in which the Golgi is maintained in a specific location within a cell and prevented from moving elsewhere.

Genes annotated directly (3):
- Uvrag (UV radiation resistance associated): involved in, IEA; ISO
- Arhgap21 (Rho GTPase activating protein 21): involved in, IEA; ISO
- Tbccd1 (TBCC domain containing 1): involved in, ISS; IBA; ISO

Identifier: GO:0051684
Synonyms: maintenance of Golgi apparatus localization; maintenance of Golgi body localization
Parent terms: is a Golgi localization; is a maintenance of organelle location
